# talin binding

Organism: Canis lupus familiaris
Source: Gene Ontology annotations
Aspect: molecular function
Evidence codes: IEA electronic annotation

Binding to a talin, a family of related cytoskeletal proteins that play a role in assembly of actin filaments and migration of various cell types.

Genes annotated directly (1):
- CORO2B (coronin 2B): enables, IEA

Identifier: GO:1990147
Parent terms: is a cytoskeletal protein binding
